Organism: Homo sapiens
Source: MSigDB 2026.2.Hs, GO molecular function

Members (98):
AHSG, AKT1, AKT1S1, ANKLE2, ANKRD42, ATAD3A, CAMK2N1, CAMK2N2, CASP3, CAV1, CDKN1A, CDKN1B, CDKN1C, CDKN2A, CDKN2B, CDKN2C, CDKN2D, CEP43, CIB1, CIT, DEPTOR, DNAJC3, DUS2, DUSP19, DUSP22,
DUSP3, GCKR, GMFB, GMFG, GPRC5B, GSKIP, GSTP1, HEXIM1, HEXIM2, HSPA5, HSPB1, HTRA2, HYAL2, IBTK, INCA1, INKA1, INKA2, ITPRIP, KAT2B, LILRB4, LRP6, MACROH2A1, MAPK8IP1, MBIP, NCK1,
NOLC1, NPM1, PAK1IP1, PARVA, PJA2, PKIA, PKIB, PKIG, PPEF2, PPP1R1B, PPP2R5A, PPP5C, PREX1, PREX2, PRKAG2, PRKAR1A, PRKAR1B, PRKAR2A, PRKAR2B, PRKCH, PRKRIP1, PTPRB, PTPRC, PYDC1, QARS1,
RAB13, RACK1, RASIP1, RHOH, RPTOR, SFN, SH3BP5, SMCR8, SNCA, SOCS1, SOCS3, SPRED1, SPRED2, SPRY1, SPRY2, SPRY3, SPRY4, TAOK3, TESK1, TRIB1, TRIB3, YWHAB, YWHAG

Gene list: GOMF_KINASE_INHIBITOR_ACTIVITY
kinase inhibitor activity
Exact source: GO:0019210
